Organism: Homo sapiens
Source: DSigDB
Evidence: Therapeutic Target Database

Inhibitor (4):
ADORA2B, ADORA1, ADORA2A, ADORA3

Compound: SB-298
